Organism: Homo sapiens
Source: LncTarD

Positively regulated targets (1):
- RAD54B (RAD54 homolog B): Breast cancer, transcriptional regulation, cell proliferation(+);cell migration(+);cell invasion(+);PI3K/AKT signaling pathway(+); PMID 34557038

Regulator (lncRNA or gene): AC012213.3 (long independently transcribed non-coding RNA 2933)
